mesothoracic tibia
Drosophila melanogaster, FlyBase phenotype annotations (phenotypic class, or the anatomical structure affected)

Segment of the mesothoracic leg. Proximally, it articulates with the femur and distally with the first tarsal segment.

Identifier: FBbt:00004687
Synonyms: T2 tibia
Parent terms: is a tibia; part of mesothoracic leg
Child terms with annotated genes: mesothoracic tibial bract (5); mesothoracic tibial spur bristle (1); mesothoracic tibial apical bristle (6)

Genes whose perturbation gives this phenotype (2):
- dac (dachshund): dac<3> PMID:7821215; dac<1> PMID:7821215
- uex (unextended): uex<1>

Further genes annotated to more specific terms (11):
- Abd-B (Abdominal B)
- Dll (Distal-less)
- dsh (dishevelled)
- Gug (Grunge)
- hth (homothorax)
- N (Notch)
- Ras85D (Ras oncogene at 85D)
- RasGAP1 (Ras GTPase activating protein 1)
- S (Star)
- Ubx (Ultrabithorax)
- wg (wingless)
